# MXD3 (MAX dimerization protein 3)

Organism: Homo sapiens
Source: ChEA3 tissue library, fibroblast
Content: genes co-expressed with the factor in samples of this tissue

Co-expressed genes (300):
CIMIP2A, CNTD1, PIPSL, ARPC5L, FAM110A, RP11-432F4.2, MT-ND6, FAM149B1, TAF10, GS1-393G12.13, RP11-47I22.4, RP11-54D18.4, DDTL, SRPK2P1, RPL35A, CCDC107, RPS26, CATSPERH, AL928654.7, RRAGC, CCDC74BP1, SUPT4H1, CD72, MTND6P4, RPL23AP95,
UQCC2, CMTM7, FSCN3, GPR62, DEGS2, LSMEM2, RP11-315D16.2, EIF2S2, HOXC9, EIF2S2P4, CAPN12, MRNIP, PLD4, TMEM79, ATP2A1, KB-1027C11.4, EME1, RP1-37E16.12, BOLA2, UPF3AP3, NDUFAF3, MRPL51, RMND5B, HSPE1P2, EIF4A1P13,
RAD9A, AGBL5, PLTP, RPLP1, SEC62, ERP29, TREH, CHRNE, RNASEH2C, TMEM184A, RABEPK, TOLLIP, CHCHD1, FUZ, PRICKLE4, ZNF385C, HEBP2, CIDEB, ARG2, CCDC59, PAQR4, SNRNP35, TREX2, CCDC34, AC007192.4,
DGAT1, SRRM1P3, ITFG2, LMO4, POLR1G, BRICD5, SMC3, RP11-341D18.2, KRTAP2-3, EIF5B, OR2A25, LDLRAD2, NPRL3, ANP32B, MTDH, SPINK9, MTND1P2, RP11-345J4.5, ATP6V0E1, PLP2, RNF39, BRK1, BAIAP3, RPL17-C18orf32, AP4M1,
DHRS7B, YIPF2, DDX54, MTND6P3, GPAT4, PHYKPL, PTGDR2, CCDC174, DLEC1, CLEC2B, DOC2A, NDUFA6, CDC6, RP11-561B11.2, MMP24, METRN, RP11-1099M24.7, EMG1, SRP72, ABCF1, RPL14, P2RY11, SNX22, LTO1, FIP1L1,
RPS27P15, RP11-791G16.4, PTCD1, LYAR, RP11-449H3.3, DGCR6, GGNBP2, MEA1, MRPS16, SNRPD1, CTD-2207O23.10, AD000671.6, CPAP, ATP5F1E, PTPN11, MRPL20, EIF5AL1, B3GNT4, SMDT1, MTCO2P12, RPL13AP6, DYNC1I2, MAMDC4, SMC4, SKINT1L,
FTH1P7, UBXN11, MKI67P1, MBD2, PURA, RRP15, RPL12P35, MTND6P22, SRD5A3, MNS1, ATP5MG, PABPN1, GS1-309P15.4, IFITM10, CDHR2, RPF2, FAM133DP, CAPS, DAQB-143M3.10, SUMO3, RPL3P4, TMEM11, UBE2I, PARVB, POLD3,
NSL1, TMEM98, ATP6V1C2, MACO1, ING2, UBE2S, JMJD8, CWF19L2, RNASEK-C17orf49, RP4-583P15.15, PCLAF, DNASE2, TEDC1, RPS28, ECI1, PCSK7, THOC7, OGG1, COX19, PDCD5P1, STAB1, CSNK2B, MESD, IL18BP, POLR2E,
PPT2-EGFL8, TLCD3A, CABP7, AC141586.5, BAZ1A, CNPY2, ZBTB7A, SNAP29, PTRH1, RPL36AL, RPL12P19, TMEM223, GPHRA, RAB24, OR7E12P, RP11-382N13.1, PGP, SLC39A4, HMGB1P5, DND1, GTF2H5, GDNF, POLA2, NSA2, XXBAC-BCX105D18.9,
LRTOMT, SMAGP, DHRSX, COA8, TUBA1C, GTF2F2, RRP7A, BRF2, CKAP2L, TRAPPC4, ABHD17A, HYI, HS3ST3A1, TAF13, ELOC, TXNL4A, ATOX1, THOC2, ALKBH7, GINS3, PLEKHO1, TMA16, RP11-95M15.2, P2RX5-TAX1BP3, RALY,
CCDC92, KLHL21, DSN1, FUNDC2, RPL12P13, CISD3, RPL23AP17, PRPF40A, NMT1, KRTAP4-7, C17orf67, MTND5P11, C8orf82, HYPK, NTMT1, APBB1IP, ROCK2, ESRP2, ANKRD19P, NUDC, PMFBP1, FTH1P4, TCHP, BAIAP2L2, SAE1,
GADD45GIP1, RSPH9, PSMC2, AKR1C2, SCFD2, DUT, ESF1, GBA1LP, MRPL52, NCAPG, COG5, RPL12P42, GINS2, BRI3, SLA2, FARSB, SPNS2, TRIOBP, CTC-479C5.12, PCMTD1P2, RP11-543P15.1, CAMK2N1, RUMY2, MLX, C1QTNF2
